# broad specificity oxidative DNA demethylase activity

Organism: Canis lupus familiaris
Source: Gene Ontology annotations
Aspect: molecular function
Evidence codes: IBA biological aspect of ancestor; IEA electronic annotation

Catalysis of the reaction: a methylated nucleobase within DNA + 2-oxoglutarate + O2 = a nucleobase within DNA + formaldehyde + succinate + CO2. Catalyzes oxidative demethylation of the DNA base lesions N1- methyladenine, N3-methylcytosine, N1-methylguanine, and N3- methylthymine. Can also act of RNA.

Genes annotated directly (5):
- ALKBH3 (alkB homolog 3, alpha-ketoglutarate dependent dioxygenase): enables, IEA
- ALKBH2 (alkB homolog 2, alpha-ketoglutarate dependent dioxygenase): enables, IEA; IBA
- FTO (FTO alpha-ketoglutarate dependent dioxygenase): enables, IEA; IBA
- ALKBH1 (alkB homolog 1, histone H2A dioxygenase): enables, IEA; IBA
- ALKBH4 (alkB homolog 4, lysine demethylase): enables, IEA

Identifier: GO:0035516
Synonyms: 2-oxoglutarate-dependent DNA demethylase
Parent terms: is a 2-oxoglutarate-dependent dioxygenase activity; is a DNA demethylase activity
